Organism: Homo sapiens
Source: Harmonizome dataset CCLE Cell Line Gene CNV Profiles
Set type: cell line
Association: gene-cell line associations by copy number variation of gene across cell lines
Measurement: copy number variation by microarray

High copy number (780):
ZNF219, TMEM253, FAM226A, FAM226B, OR5AU1, CENPQ, ARHGEF40, RNASE8, RNASE7, SLC39A2, METTL17, PIP4P1, OSGEP, APEX1, KLHL33, TPPP2, NDRG2, PNP, RNASE10, RNASE13, RNASE9, RNASE1, RNASE6, TEP1, RNASE12,
EDDM3B, EDDM3A, RNASE11, ANG, OR6S1, RNASE2, OR4K17, OR11H4, SNORD126, CCNB1IP1, PARP2, RPPH1, TTC5, OR4N5, OR11H6, OR11G2, OR4L1, NUP153, RNASE4, GMDS, EDA2R, ZC4H2, SNORA35, MIR764, MIR1264,
MIR1912, MIR3662, LINC01010, ALDH8A1, RNASE3, RNASE2CP, ERC1, HEPH, HMGA1P7, SLC2A12, AHI1-DT, SGK1, AHI1, HLA-H, OR4K13, VSIG4, OR4K14, HTR2C, OR4K15, MIR223, MYB, RCAN3AS, NIPAL3, RCAN3, IL22RA1,
STPG1, IFNLR1, LOC284632, GRHL3, SRSF10, PNRC2, MYOM3, OTUD6A, MIR676, AWAT2, SPIN4, MSN, NCMAP, SPIN3, OR4F4, PABPC5, EDA, OR11H2, MIR548F5, IGBP1, COQ8A, CDC42BPA, OR4K1, OR4K5, OR4M1,
OR4Q3, OR4K2, OR4N2, BPIFB1, CDK5RAP1, SNTA1, ZNF341, ACTL10, E2F1, C20orf144, NECAB3, CBFA2T2, CT83, SLC6A14, CLTA, CCIN, MIR548M, GNE, AGTR2, RECK, OR2S2, SLC2A3, TAF9B, GLIPR2, SLC2A14,
TENT5D, TBX22, ITM2A, P2RY10, RTL3, LPAR4, MIR4328, CYSLTR1, GPR174, TMT1A, MAGEE1, RNF38, FAM221B, HINT2, SPAG8, TMEM8B, SPAAR, OR13J1, HRCT1, NAP1L3, FAM133A, NXT2, SNORD96B, MIR3978, PXMP4,
GUCY2F, MIR3654, RLIM, PLS3, MSMP, CDX4, NAP1L2, NAP1L6P, TTC3P1, MAGEE2, PBDC1, NPR2, TLN1, CA9, CREB3, TPM2, GBA2, RGP1, GALNT13, TRPC5, TRPC5OS, PSMD10, KCNE5, TMEM164, DCX,
CAPN6, PGK1, MIR374C, MIR374A, MIR421, MIR374B, MIR545, ZCCHC13, XIST, MIR4667, TESK1, CD72, CRIPTO3, SPANXA2-OT1, PABPC1L2B, PABPC1L2A, MAP2K4P1, TUBBP5, CCDC102A, TSC22D3, TEX13A, TENM1, DOCK11, TGIF2LX, ALG13,
VSIG1, ATG4A, COL4A6, ACSL4, CHRDL1, MIR4329, AMOT, SH3BGRL, HMGN5, BRWD3, SLC16A2, JPX, SIT1, RTL9, CTDSP2, MIR26A2, ADGRG5, ARHGEF39, RMRP, CCDC107, CPXCR1, MID2, POTEG, IL13RA1, WDR44,
MIR1277, SERTM2, COX7B, ATP7A, MAGT1, PGAM4, NEXMIF, IRS4, FTX, AMMECR1, TSFM, AVIL, DRC7, PTGER4, PWWP3B, LOC643486, MROH2B, FAAH2, TTC33, SNORD72, LOC100506548, RPL37, LUZP4, RBMXL3, PRKAA1,
CARD6, TEX13B, PCDH11X, TAF7L, DRP2, CENPI, TIMM8A, LHFPL1, ATRX, MIR4278, SLC45A2, RXFP3, SRD5A1, ZDHHC15, ABCB7, TENT4A, TSIX, TARS1, LOC340113, ADGRG3, ADGRG1, RIMOC1, FBXO4, LINC00869, LINC01020,
ICE1, CLSTN2, H2BC18, C2orf92, ADAMTS12, PRPS1, RADX, CLDN2, RIPPLY1, LINC01018, RANGRF, SLC25A35, RPA4, UBE2QL1, NPR3, SUB1, C7, GPRASP1, NXF4, GPRASP3, ARMCX5-GPRASP2, TMSB15A, GPRASP2, ARMCX5, GLA,
HNRNPH2, PAK3, RPS26P11, CSTF2, PLCXD3, FGF16, CNTROB, LINC00324, RAB9B, TRAPPC1, LINC02145, ZAP70, AURKB, PURPL, MED10, AMACR, C1QTNF3, NSUN2, GDNF, MIR4314, ALOX12B, ALOX15B, CHIC1, SPDYE4, OXCT1,
GUCY2D, CCDC42, LSP1P3, PFAS, HES7, CTC1, ACTR1B, COX5B, VAMP2, PER1, RPS6KA6, RNF128, NRK, SERPINA7, KLHL13, DAB2, ALOXE3, KCNAB3, CHD3, LOC284023, SCARNA21, IL7R, LOC646719, SLC1A3, C9,
SPEF2, SNORA67, EIF4A1, SNORD10, SENP3-EIF4A1, SNORA48, MIR4279, CD68, SOX15, MPDU1, LRCH2, IL13RA2, MTMR12, SENP3, TNFSF13, RAB40AL, TCEAL6, BEX5, LINC00630, ZMAT1, TCEAL2, NXF5, BEX1, RPL36A, ARMCX6,
RPL36A-HNRNPH2, ARMCX4, BTK, ARMCX1, NOX1, SRPX2, TNMD, SYTL4, ARHGEF15, CDH6, CFAP90, FASTKD3, CPLANE1, NAA38, CYB5D1, TMEM88, KDM6B, DROSHA, IRX2-DT, NUP155, C5orf22, IRX2, RPL26, RNF222, ATP1B2,
LOC286437, ZCCHC18, PLP1, NIPBL, TMEM107, LOC100128288, KRABD2, TAS2R1, BORCS6, MIR4521, ZFR, PRDM9, KLHL4, MIR4458, MIR4458HG, LOC729506, CDH9, MFSD6L, MIR4636, ADAMTS16, PMCHL1, MTRR, POU3F4, IRX1, SNHG18,
SNORD123, TMEM131, CHM, CYLC1, TBC1D8B, FYB1, WRAP53, CAPSL, CDKN2A-AS1, MIR580, SKP2, SAT2, RTL4, NADK2, FXR2, ARMCX2, NXF3, ARMCX3, MYH10, FLJ44635, PIN4, ERCC6L, SHBG, RTL5, RPL29P2,
LOC442132, TSPAN6, COL4A5, TNFSF12, TNFSF12-TNFSF13, DERL2, DMRT2, CEP57, C1QBP, MTMR2, GLRA4, TMEM31, COA5, UNC50, MGAT4A, NLGN2, SPEM2, SPEM1, FAM199X, ESX1, LMBRD2, NDEL1, EGFLAM-AS4, POLR2A, SLC35G6,
CHRNB1, ZBTB4, FAM76B, UGT3A2, UGT3A1, MIR548AN, WDR70, EGFLAM, TMEM102, FGF11, LOC340107, PIK3R6, LOC339166, GPAT2, ATPSCKMT, C1QTNF3-AMACR, UQCRBP1, INSL6, TCEAL1, MORF4L2-AS1, MORF4L2, TCEAL4, TCEAL3, MIR3650, SPIN2B,
PLSCR3, ADCY2, IRX4, TMEM256-PLSCR3, RICTOR, HDX, MARCHF6, CCT5, ANKRD33B, ROPN1L, STARD7-AS1, TMEM256, ELAVL2, DMRTA1, MIR4637, TTC23L, RAD1, BRIX1, DNAJC21, AGXT2, OTULINL, TNK1, RANBP3L, LIFR, DMAC1,
RPS4X, CITED1, PHKA1, GCNA, CXCR3, CNGA3, INPP4A, PCDH19, DMRT3, MIR384, ADPRM, TMEM220, MAGOH2P, SCO1, TAS2R46, EFNB3, MIS12, LOC728392, RPAIN, NUP88, CRACDL, PIRT, WSCD1, TMEM238L, OR1G1,
CDKN2B, SLC2A4, RBM41, ASTL, DUSP2, ADRA2B, PIK3R5, NEURL4, ACAP1, EIF5A, GPS2, YBX2, FAHD2CP, MAL, MRPS5, TSGA10, TEKT4, LOC442028, LOC401177, DHRS7C, LINC01019, CFAP52, MYH4, MYH3, KCNV2,
MYH1, MIR4277, MYH2, MRPL36, NDUFS6, LINC01239, SPIN2A, NTN1, ALOX15P1, MIR4520-1, MIR4520-2, C17orf100, LOC285692, SLC13A5, DAP, PUM3, CMBL, TMEM127, CIAO1, STARD7, ANKH, LOC100130744, OTULIN, PRLR, TCEAL9,
BEX3, BEX2, TCEAL7, BEX4, LINC00891, LOC100132741, PDZD11, INGX, OGT, AWAT1, P2RY4, CXorf65, FOXO4, IL2RG, SNX12, OR1A2, NLGN3, MED12, HDAC8, DNAH2, RRP7A, CDKN2A, DMRT1, FBXO39, XAF1,
RCL1, MIR101-2, AK3, OR1D5, NALF2, PJA1, VLDLR, VLDLR-AS1, ENDOD1, MTAP, SEMA5A, ACADVL, MIR324, DVL2, GABARAP, CLDN7, CTDNEP1, ELP5, PHF23, NUP62CL, DNAAF6, ZNF594, SLC52A1, RAI14, INSL4,
DNAH5, TXNDC17, NLRP1, CDC37L1, PLPP6, SPATA6L, LOC100130950, SCIMP, RCVRN, MIR3127, MED31, ZNF2, ZNF514, FAHD2A, USP6, FAM95A, MYH13, ANKRD20A8P, GLP2R, BASP1-AS1, BASP1, ZNF232, OSMR, SLC1A1, ZFP3,
MYH8, USP43, CNNM3, ANKRD39, ANKRD23, SEMA4C, PROM2, CDH12, KCNIP3, CNNM4, VWA3B, CDH18, RLN1, XRCC6P5, MIR1253, DLG3, GDPD2, TEX11, SNRNP200, OR1D2, HASPIN, TP53, TCEAL5, TCEAL8, ARR3,
RAB41, TAF1, ZMYM3, ITGB1BP2, NONO, GJB1, IL33, UHRF2, SLC7A3, NHSL2, OR1E2, OR3A1, OR3A2, OR1A1, ITGAE, OR3A3, SPATA22, ASPA, OR1E1, ALOX12P2, OR3A4P, TEKT1, SLC25A53, KIAA0753, SRSF8,
DHX33, DLG4, ENO3, INCA1, SPAG7, CAMTA2, RETREG1, ASGR1, KIF1C, DACH2, LMAN2L, FER1L5, MARCHF11, CDKN2B-AS1, ZNF622, PIMREG, AIPL1, PITPNM3, FAM178B, RABEP1, RAP1GAP2, KIF4A, ITPRIPL1, NCAPH, GLIS3-AS1,
TPD52L3, LYZL2, MAML2, XKRX, MAP3K8, CLEC10A, SLC16A11, CWC15, KDM4D, KDM4E, OR1D4, TRPV3, C6, ARRB2, EFNB1, PSMB6, PLD2, GLTPD2, MED11, C17orf107, CHRNE, TRIM43B, PFN1, RNF167, GP1BA,
SLC25A11, CYB5D2, LOC728613, RANBP6, MIR4665

Low copy number (370):
PALLD, ELL2, PPM1A, SCN1A, SCN9A, DYM, SLC4A8, OIP5, NUSAP1, PRSS48, SNORD73A, MIR3140, SFRP2, RNF175, TLR2, ANXA2P1, GOLGA8DP, MND1, PINX1, TAF4, LRP2, TNXB, MIR1233-2, MIR1233-1, TIGD4,
MIR4453, MIR4453HG, RPS3A, SH3D19, FHIP1A, TRIM2, LOC340017, GRIA2, NPY2R, FHDC1, POU2F1, ASIC5, TDO2, PLRG1, GUCY1B1, FGA, FGG, LRAT, RBM46, LOC100506085, UCK2, PSD2, PDGFC, GLRB, C4orf46,
ETFDH, PPID, MAP9, TMEM144, ZNF518B, FGB, TCAF2, MIR3688-1, MIR3688-2, PRSS3P2, PLA2G5, ARFIP1, RXFP1, FNIP2, GASK1B, WNK1, LOC440040, HCCS, NAF1, FBXW7, TMEM154, VCX3A, DNAH17, MSL3, TMEM131L,
SHLD2P1, ANP32CP, GUCY1A1, RAPGEF2, AMELX, TKTL2, TMA16, TMSB4X, TLR7, EFR3A, DEDD2, DCHS2, AADAT, FRG2, MIR578, MSMO1, GK3, FAM218A, TRIM61, NPY5R, NPY1R, KLHL2, HPF1, CBR4, SH3RF1,
CD99P1, LINC00102, CD99, EPB41L4B, APELA, TRIM60, NOMO1, TMEM192, TULP4, MFAP3L, IL3RA, MIR3690, CRLF2, ASMTL-AS1, CSF2RA, SLC25A6, ASMTL, P2RY8, AKAP17A, ZBED1, ASMT, DHRSX, PDXDC1, NPIPA1, VCX3B,
ATXN7, HSP90AA6P, SHOX, ANXA10, DDX60, MIR4770, FAM9A, FAM9B, SPMIP2, NEK1, PPP2R3B, LINC00685, GTPBP6, PLCXD1, TLL1, LOC100506122, LOC100288814, DDX60L, GPRC5A, GATB, ARSH, CPE, EYA1, CLCN3, ROMO1,
NFS1, ADAM29, MIR651, LOC389906, MXRA5, LINC01546, ARSL, ARSD, HMGB2, SAP30, SCRG1, BARX2, RBM39, FRG1, MIR4435-2HG, DEFB134, C20orf173, RBM12, GPR143, MIR4276, CEP44, SPAG4, CPNE1, ERGIC3, CEP250,
GDF5, SACK1C, CHMP4B, GLRA3, NORAD, FBXO8, HPGD, ANKRD20A12P, PPIAL4G, RUMY4, SLC35G5, SPATA31A1, VIRMA, LINC00208, TDH, EIF2S2, MMP24, EIF6, MIR4755, RALY, ASIP, AHCY, SCAND1, TLR8-AS1, TLR8,
ANOS1, VCX2, HAND2-AS1, HAND2, ING2, LOC389247, LINC01310, MAP1LC3A, TP53INP2, MIR644A, DYNLRB1, AXDND1, PIGU, ASB5, SPATA4, NCOA6, UQCC1, CIBAR1P2, WWC2-AS2, SLC2A9, CFAP97, CCZ1B, PHF20, DEFB135, SPCS3,
PROCR, EDEM2, TRPC4AP, CLDN24, CLDN22, HMGB3P1, ACSS2, WWC2, GSS, MIR499B, MIR499A, MYH7B, NEIL2, GALNT7, CNBD2, MIR1322, MIR598, AAR2, EPB41L1, TRAPPC11, RWDD4, CDKN2AIP, PRKX, ITCH, ANKRD37,
LRP2BP, SLC25A4, NCOA7, FAM167A-AS1, CASP3, DEFB136, HSP90AA4P, SOX7, CTAGE6, SLED1, LINC01093, NBPF14, CCDC110, CFAP96, UFSP2, WDR17, FER1L4, VEGFC, LOC728175, PRPS2, C8orf74, MTMR9, GATA4, LOC731424, MIR3945,
ARSF, CENPU, PDLIM3, SNX25, SPOCK3, WWC3, STOX2, MID1, SMIM31, CTSB, MYL9, RAB5IF, SLA2, TGIF2, TGIF2-RAB5IF, HELT, AGA, PRIMPOL, DSN1, MGC45800, KLKB1, PRSS55, HSF2BP, FLJ38576, CYP4V2,
NDRG3, DLGAP4, MITF, MIR1305, TLR3, ACOT1, MTNR1A, BLK, NLGN4X, VCX, ZFP42, MARCHF1, F11, ACSL1, MTCL2, TRIML2, DCTD, DEFA5, SIGLEC14, GPM6A, OR4F21, LOC339975, FSTL5, TTI1, F11-AS1,
CNTN5, TRIML1, MIR4659A, MIR4659B, IRF2, FDFT1, DEFA3, ADIG, LOC100287792, IDS, ORM2, TLDC2, GRM8, RPRD1B, LOC100287015, TGM2, GS1-24F4.2, BPI, SNHG17, SNHG11, SNORA71D, SNORA71C, SNORA71E, SNORA60, SNORA71A,
SNORA71B, AGPAT5, RALGAPB, MROH8, CLCN4, VSTM2L, LINC00489, SAMHD1, EOLA1-DT, EOLA1, KIAA1755, DEFA4, GYG2, XKR6, RPN2, NNAT, BLCAP, GHRH, MANBAL, DEFB1

Set: CAL851
disease: adenocarcinoma, breast (Cell Line Ontology, CLO_0002190)
